Organism: Mus musculus
Source: Gene Ontology annotations
Aspect: molecular function
Evidence codes: IDA direct assay; IEA electronic annotation; IGI genetic interaction; IMP mutant phenotype; ISO sequence orthology; ISS sequence or structural similarity; NAS non-traceable author statement; TAS traceable author statement

Genes annotated directly (7):
- Prkab2: contributes to, ISS; IEA | enables, TAS PMID:10098881; IEA
- Prkag2: contributes to, ISO | enables, TAS PMID:10098881
- Prkaa2: enables, TAS PMID:10098881; IMP PMID:16308421; IDA PMID:18439900; IDA PMID:19833968; 7 more
- Prkaa1: enables, IDA PMID:15878856; IMP PMID:16308421; IDA PMID:18439900; IDA PMID:19833968; 7 more
- Prkag1: contributes to, ISO; IEA | enables, TAS PMID:10098881
- Prkab1: enables, TAS PMID:10098881; IEA
- Prkag3: contributes to, IMP PMID:15857891; ISO; IEA

Complexes and other annotated entities (8):
- AMPK complex, alpha1-beta1-gamma2 variant: enables, ISS
- AMPK complex, alpha2-beta1-gamma2 variant: enables, ISS
- AMPK complex, alpha1-beta2-gamma3 variant: enables, ISS
- AMPK complex, alpha2-beta1-gamma3 variant: enables, ISS
- AMPK complex, alpha2-beta1-gamma1 variant: enables, NAS PMID:9693118
- AMPK complex, alpha2-beta2-gamma2 variant: enables, ISS
- AMPK complex, alpha1-beta1-gamma3 variant: enables, ISS
- AMPK complex, alpha1-beta2-gamma2 variant: enables, ISS

GO term: AMP-activated protein kinase activity
Catalysis of the reaction: ATP + a protein = ADP + a phosphoprotein. This reaction requires the presence of AMP.
Identifier: GO:0004679
Synonyms: 5'-AMP-activated protein kinase activity; protein kinase A activity
Parent terms: is a protein serine/threonine kinase activity
